T cell receptor signaling pathway
Homo sapiens, Harmonizome dataset GO Biological Process Annotations 2025

A series of molecular signals initiated by the cross-linking of an antigen receptor on a T cell. (Gene Ontology, GO_0050852)

Link: http://amigo.geneontology.org/amigo/term/GO:0050852
Set type: biological process
Association: gene-biological process associations from curated gene annotations
Measurement: association by literature curation

Genes (89):
BCAR1, BCL10, BTK, BTN1A1, BTN2A1, BTN2A2, BTN3A1, BTN3A2, BTN3A3, BTNL2, BTNL3, BTNL8, BTNL9, CD247, CD276, CD28, CD3D, CD3E, CD8A, CD8B, CLSTN1, CSK, CTLA4, DENND1B, EIF2B1,
EIF2B2, EIF2B3, EIF2B4, EIF2B5, ERMAP, FCHO1, FYB1, FYB2, FYN, GATA3, HHLA2, HLA-A, HLA-DQB2, HLA-DRB1, HLA-DRB3, ICOSLG, IKBKB, IKBKG, INPP5D, ITK, KHDRBS1, LCK, LCP2, MALT1, MAP3K7,
MOG, NCOR2, NFKBID, NFKBIZ, PDE4B, PDE4D, PIK3CA, PLCG1, PLCG2, PRAM1, PRKD2, PTPN22, PTPRC, PTPRJ, RBCK1, RC3H1, RC3H2, RFTN1, RIPK2, RNF31, SKAP1, SLC39A6, SPNS1, SPPL3, STOML2,
TARP, TEC, THEMIS, THEMIS2, THY1, TNFRSF21, TRAF6, TXK, UBE2N, VTCN1, WNK1, ZAP70, ZC3H12A, ZNF683
